Set: PMC4983259 F1
Species: Homo sapiens
Database: Enrichr library PFOCR Pathways 2023
Study: PMC4983259
Set type: genes read from a pathway figure of a published paper
Resource: https://pfocr.wikipathways.org/

Genes (9):
HK2 MTOR LDHA FASN OGT PFKFB3 PDK1 PTEN ACLY
